Gene set: hsa-miR-200b
Species: Homo sapiens
Database: Harmonizome dataset TargetScan Predicted Conserved microRNA Targets
Link: http://www.targetscan.org/cgi-bin/targetscan/vert_70/targetscan.cgi?mirg=hsa-miR-200b
Set type: microRNA
Association: target gene-microRNA associations predicted using conserved miRNA seed sequences
Measurement: association by computational motif search

Genes (1047):
PCSK2, KLHL14, PABIR3, CRKL, IMMP2L, THAP1, TMBIM4, TMEFF2, TBC1D12, RBFOX3, FIGNL2, RECK, FBXO33, TIMP2, CECR2, DNAJB5, SNX16, INTS8, TCAIM, XKR8, PPFIA1, PCLAF, SLC6A1, SYNJ1, MAPK7,
NCOA2, AFF3, PMAIP1, SERPINI1, KLF9, FHL1, NOG, PALM2AKAP2, HS3ST1, NAP1L5, GIT2, ELL2, CCDC82, UBE2W, LAMC1, SEC23A, TRIM33, LHFPL6, PLPPR1, FEZ2, LCA5, LRP1B, CLIP1, GPATCH8, RANBP9,
GTF2E1, KDR, ADD3, CNEP1R1, YPEL2, SLC35F4, ZEB1, CKAP4, MARCKS, MMD, ZNF217, EGLN1, GPR173, CHRDL1, SESN1, EVI5, ATMIN, RAB21, TSC22D1, MTSS2, GAN, NAB1, DNMT3B, ZSWIM4, JAZF1,
PIM2, TMEM170B, NIN, PHACTR3, GJC1, ABI2, NR5A2, CSRNP3, DNAAF6, SLC14A1, A1CF, HMBOX1, SPAG9, EFNB2, B3GNT1, PLPP3, TSC22D2, SLC16A2, N4BP2, ADAMTS3, CFL2, GUCY1A1, C2orf68, ELOC, WIPF1,
DPY19L1, TRMT9B, COMMD3, PSPH, C22orf39, RAPGEF2, NLGN4X, TLCD5, BCLAF3, POU6F1, C18orf63, CLIC4, HS3ST3A1, CCNJ, MGAT2, ZNF532, LARP1B, NOVA1, LCORL, PITPNM3, ZNF662, CPED1, TMEM17, FRMD4A, HPS5,
SLC35E2B, FXR2, PTPN21, SNAPC1, CNKSR3, MAMDC2, CITED2, IPO8, AP1S2, TAFA5, PPP1R12B, SLC35E2A, CLASP1, FLT1, SGCE, CDK17, CCNE2, PSIP1, FREM1, USP27X, DIXDC1, NTRK2, GNPDA1, MMD2, TAF12,
ABAT, NFYA, RIMS2, ATP6V0A2, STARD13, CLASP2, WWC3, HIPK1, SLC30A5, KMT2E, CERT1, CDK2, TBX5, BDP1, GATA4, PAPOLG, PRKAR2B, FOXF1, WAPL, AEBP2, SCD, MTFR1, APOO, TBK1, WDR45B,
KANK2, VASH2, TLN2, SDK2, ZFAND6, PARD6B, WASF3, RAP2C, PPP1R18, ZEB2, TMEM14A, OXR1, PCNX1, OSTM1, CEP350, CSNK1G3, NRG1, CACUL1, SIRAL1, G6PC1, CACNB2, ATXN1, SMARCAD1, PMPCB, PHTF2,
ACE2, PAN3, LRP4, SSR3, C2orf15, FLVCR1, BAG5, PAIP2, POLK, PPP4R2, SPTSSA, CBL, GPR107, GABPA, FSCN1, TCP11L1, ANLN, SLC35A2, OCLN, RIC1, CRTAP, CYTH1, HOXA5, YWHAG, COPS8,
NEDD1, ZFPM2, CDH11, RPS6KB1, KLF4, ZBTB8A, GAL3ST1, DACT1, PEDS1-UBE2V1, MXD3, SMG8, TTC5, PRDM16, UBE2V1, EFNA1, SEMA6D, ABCC9, ARGLU1, ERRFI1, PDIK1L, GPM6A, FXR1, LIN7B, GEM, SERINC1,
TLL2, PKD1, JUN, SLC39A14, JKAMP, EDEM3, IER5, ARHGEF3, SCRT2, FOXK1, PCMTD1, DUSP1, FUBP3, FAM8A1, RND3, ZNF292, MEST, DZIP1, FBXL17, FN1, UBE2I, SCOC, PLCG1, SIX3, SORT1,
FARP1, KIF13A, FUBP1, USP6NL, RUSC2, TRAPPC8, NTF3, CDYL, PISD, AMFR, PFDN4, ROBO2, ACVR1C, GLCCI1, ARID4B, FBXO22, BHLHE41, RAB37, PTPN14, HMGB3, FAT3, ZNF423, RAP1B, BAG6, SLC24A4,
NRBP1, REEP1, CDC14B, FOXG1, RBFOX2, FNDC3B, AGFG1, CDKN1B, LBR, FNBP4, PPM1B, VAT1L, KCTD15, PLCL1, VTI1A, ANGEL2, MAP3K5, PBX3, PLK2, EPS8, TOB1, MSN, SYDE1, TP73, USP25,
MAPRE1, ERBB4, TRIO, SIN3A, BAZ2B, PPP2CA, HSPA9, MTF2, NPC1, IQCJ-SCHIP1, SCHIP1, LRP1, AMOTL2, LY75, TAF4, NBR1, SGIP1, ORMDL3, NCOR2, GLI3, MYB, INTS6L, XKR6, CARF, LPAR1,
ADIPOR2, MAPK9, KDM7A, TFAP2A, MSL2, HSF5, REV1, R3HDM2, PLXNA4, PCDH8, DNAJC3, PPM1E, TNFRSF11B, PTPN13, ACACA, RIPK2, MAP2, BAP1, ZC3H6, AUTS2, CUX1, ARIH1, LYSMD3, GLRX, TARDBP,
RANBP10, DTNA, DCBLD2, ASF1A, NYAP1, SOX1, PLPPR4, FAM219A, NUP153, DNAJC18, KANK1, PUM2, GALNT2, DHX33, CCNYL1, BTF3L4, MCC, LFNG, NRBF2, SOX2, S100PBP, RNMT, CNTN4, FOXF2, WDR91,
SCAF11, RBSN, HNRNPH2, PLS3, EIF2S1, CDR2, GLIS2, MED13, ELF2, TAOK1, RTF1, NDN, TMOD3, ARHGAP26, VAPA, MAP4K3, DGKA, VEGFA, ANK3, FBXW7, PTGER2, FLI1, ERI1, PDPK1, TMEM33,
HSPA13, GXYLT1, RBM12B, RHOA, RASSF8, ARHGEF17, TAOK3, LRRTM3, GOLGA1, ZDHHC18, MPRIP, TRIM62, KIAA0040, FHOD1, UBA6, NREP, RIMS3, DDX1, ATL2, CASR, CYRIB, DOCK4, CNN3, DENND5B, SUZ12,
E2F3, CCNT2, PHLDB1, ST3GAL2, PCNP, CDR2L, ARHGAP20, BLTP3A, CDC27, RDH10, TOGARAM1, MAP3K1, AHNAK, NGEF, MCFD2, CHMP5, KBTBD8, RBM20, PHF6, CERS6, TMCC1, MAP4K4, YME1L1, CHD1, UBE2B,
HCCS, PPP1R10, SEMA3F, GPR146, SLK, PAM, RELN, APAF1, SULF1, RPL36A-HNRNPH2, SAR1B, MAFA, NAPB, DCUN1D4, MATR3, CRHBP, TEAD1, JCAD, CCSER1, RABEP1, CHST2, SEC61A2, FAM76B, NOTCH1, YWHAB,
ROCK2, MTUS1, CALHM1, SMAD2, PHF21B, ETS1, PIN1, POLR1F, GFI1, EIF5B, DENND5A, PRKAB2, C6orf62, EIF2B5, ZIC3, TMEM178A, MARF1, WNT1, MBOAT2, WDFY3, SNX13, COMMD3-BMI1, OSBPL11, ARRDC3, SNAP25,
NECTIN4, NANOS1, CREBL2, BMI1, PI4KB, CAB39, SLC38A2, HNRNPD, RHOT1, UBE2D1, MYLK, PIKFYVE, RNF2, SEC24A, RPS6KA2, TMEM237, PLPP6, CNTFR, CNOT4, HNRNPU, ZNF362, SPATS2L, CILK1, RPS6KA3, GABBR2,
MEX3B, FRMD4B, SPRYD4, BASP1, IGSF3, CHN2, NCS1, ZNF566, SDC2, ABCA1, SMIM5, PPP1R9B, MEX3C, SLC12A5, PPP2R2C, MRTFB, PCDH19, HIPK2, PIP4K2A, FAM81A, TENM1, CORO1C, KATNAL1, PPP2R5E, SRGAP1,
CASZ1, BLCAP, NRIP1, MGAT3, FSTL1, ATP2A2, LATS2, ZNF711, ATP11B, DNAJC5, DNMT3A, THSD7A, GATA2, PDS5B, ST6GALNAC5, ZCCHC24, ADCY2, UBE2R2, MATCAP2, ELMOD1, UGCG, PKP1, ATP11C, SIX1, FIGN,
FYN, SYVN1, IDS, PPM1F, TOR1AIP2, SHROOM1, SOS1, TTC33, PGM2L1, RNF5, SMURF2, LMO7, TMEM245, PPP1R9A, ERG, CCDC186, SNX30, UBQLN1, ESRP1, SLITRK1, OSMR, VLDLR, SINHCAF, RGL1, KMT2C,
MARCHF6, CDH6, VASH1, HAPSTR1, JAKMIP3, ETF1, MOSMO, CEP41, COL4A3, PAK6, ETV5, TRIM44, RAB23, B3GALNT1, FGD1, PAK5, FAM107B, NCOA3, ARL3, SLC4A7, GRIP1, SETD7, RAC1, SNTB2, AMBRA1,
PTP4A1, MOB4, HSPE1-MOB4, MFHAS1, TUBB, SURF4, TRIL, MYT1, PTPN12, PTPN11, EGR3, HEG1, PAG1, CGGBP1, SYS1, DDIT4L, TBP, STX16, ASH1L, PTBP1, SH3GL1, TBC1D22B, SOX6, ARHGDIA, STYX,
FOXN2, JMY, CNST, TJP1, SRF, DESI1, SRP72, SCAMP1, CCNA2, GDI2, SPAST, USF3, NEGR1, PRKAB1, EPS8L2, IKBKB, FGD4, NKX3-2, DDIT4, RIMKLB, HDAC4, SECISBP2L, PRKACB, PRKAR1A, EPS15,
STRN3, IGF2R, YWHAQ, XIAP, ZNF395, ANKH, RAVER2, NPTX1, GPR158, CLIP2, SLC31A1, MIEF1, ARIH2, ETS2, CTNND2, ATF7, SENP5, ASPH, PTEN, FAM168B, PHF21A, MYCN, MAFG, SSH2, MBNL3,
SCARA3, SERF2, ACTR1A, NUMB, NR3C1, KDM3B, TPCN1, PRDX2, ELAVL4, KRT80, CASD1, KRAS, ZBTB5, HS2ST1, RAPGEF1, PFN2, AFF4, ZYG11B, DCAF5, DHX9, MOCS1, ESRRG, SRSF2, SHC1, DUSP7,
BPNT2, SLTM, PPP6R3, TMEM87B, CDK5R1, MMS22L, LPIN1, CADM1, UBE2J1, CHSY1, LRIG1, TLN1, WASF1, ZNF280C, ATAD2B, FGF18, CNOT6L, MBTPS2, EP300, RAB18, NEO1, ZDHHC17, APLP2, CACHD1, DNAJB9,
NR2C2, SMARCD1, MBLAC2, ZMAT3, TFEC, CASKIN1, MTR, PTCH1, NCOA7, GARRE1, GLG1, ITSN2, LIMK1, NCAM1, NKD1, IRS1, SOCS6, HCFC2, HNF1B, NFASC, PARD3B, PRDM1, FNTB, CHURC1-FNTB, USP47,
GM2A, SAMD8, ZFTA, SCN3B, PAQR5, MXD4, ACTR3, CELF2, HLF, LTN1, SCN9A, TADA2B, GOLM2, RNF38, FBXL16, CDK19, SMURF1, ERLIN1, TUBB3, SYNJ2BP, SRSF1, RUNX1, ZMYM4, KCNQ4, ZNF655,
CYTH3, NRP2, GCOM1, NEDD4L, ARHGEF1, PLEKHA6, MAPK1IP1L, CBX4, ARL2BP, SLC38A4, KBTBD6, DACH1, ULK2, GAB1, NEK9, APPL1, STRN, HYCC2, ZNF236, KLF13, NFIA, SYT1, COPS2, DENND1B, CTBP2,
IKZF2, SBF1, LRRC8A, TBL1XR1, DDX3Y, PELI2, BNC2, SLC5A3, PLXNA2, PLEKHM3, ZBTB38, LMO4, ELL, DOT1L, CEP85L, NFIB, INPP4A, RFX7, PDE5A, PALS1, CACNA1C, TEC, ELAVL2, WBP1L, SYNCRIP,
ATXN1L, INTS6, CDK16, CYP1B1, PRRC2C, OSR1, CALU, GREM2, TENT4B, SBSPON, TRA2B, AAK1, ANKRD28, DLC1, ENTPD1, SLC6A17, FRS2, CREB5, FBXW2, FREM2, JAG2, DDX3X, CDC42EP3, KLF3, ZFAND5,
G2E3, YOD1, CCNJL, CREBBP, ADCY9, PRTG, CTDSPL2, MGA, IP6K1, MRPS25, GTPBP10, C6orf120, MIER3, SLF2, KCMF1, ADGRF2P, RAB7A, ERC1, FBXW11, KDM4A, GDF6, HOOK1, DNAJB12, RUNX1T1, RPRD1A,
CASK, PDE7B, DCDC2, ARHGEF7, CCDC117, SLC4A4, ZC3H4, SCN5A, TRPS1, BICD2, STX1A, TRAPPC14, MON2, NCMAP, LOX, FRMD6, TXLNG, BCL11B, SLC23A2, AFF1, ZNF148, BRWD3, MAP3K13, NUFIP2, HYOU1,
LEMD3, NDST1, WDR82, PRKCA, DLGAP2, WNK3, SRRM4, ACVR2B, FAM120C, ICA1L, TENT5C, PRR3, PPP1CB, RAB3B, LPIN2, ZFHX4, CHD2, AKT2, USH1G, GIGYF1, RAB11FIP2, EMP1, PIP4K2B, CDON, LYPLA2,
SP1, ZNF697, SIKE1, TMEM236, UBN2, GPC6, CDK12, BACH2, SLC1A2, QKI, MIB1, ANO6, DCP2, PHC3, C11orf87, TMEM229B, NUDT4, KLF12, INO80D, ARHGAP19, NACC2, USP31, SIK2, THRB, SPRED1,
PKIA, FGF12, TP53INP1, HIC2, GNAI3, SASH1, TRAPPC10, PPP2R5C, TMEM164, WWC2, CDC73, LCOR, TMOD2, ZNF516, ZC3H12C, CBX5, MMP16, CREB1, GOSR2, MLEC, SH3PXD2A, USP46, RLIM, FOXP1, ONECUT2,
GATAD2B, MED1, ELK4, CUL5, BCL2, NRIP3, MAF, KCNQ3, DCX, ZCCHC14, TCF4, SLC6A6, ZNF652, ANKRD52, DCAF7, KLHL3, GPR12, LMAN1, MKLN1, ACVR2A, USH2A, RBBP4
